Smox (Smad on X)
Drosophila melanogaster, ChIP-Atlas target genes

Method: ChIP-seq peaks within 1 kb of the transcription start site, averaged over public experiments; at most 1,000 genes are listed

Genes ranked by mean peak score (1000):
ORY, sowah, CG3009, santa-maria, RabGGTa, Septin4, CG4678, CG4476, CG18011, unc, CG15445, CG33170, CG33169, TER94, pigs, LysB, CG6073, CG34130, tun, CG8249, Dpm3, trx, zpg, Rexo5, CG15025,
mtgo, CG6966, nudC, CG9674, mRpL11, HtrA2, Ulp1, Nepl8, CG9175, rno, mri, snRNP-U1-70K, Eglp4, Plc21C, step, CG1416, Gdap2, Lrp4, CycD, Gug, CG6983, Cpr, Nsf2, CYLD, Tm1,
cmet, cana, mor, Hel89B, SNF4Agamma, Vha13, Nup58, Os-C, CD98hc, Ssadh, Mpc1, CG42613, jing, bcd, ben, CG42674, CG3808, CG15517, Idh, CSN7, CG11737, CG33777, CG17065, CG43886, CG8204,
Cortactin, AnxB9, N, Shab, RasGAP1, RpS4, Sec61gamma, CG12237, eIF4E1, shtd, CG6299, CG6294, Tlk, Rala, Mapmodulin, Galphai, Tpst, CG46311, U3-55K, wake, loco, PIG-H, CG7296, cib, CG32107,
psq, ro, T48, CG7126, Polr1E, sordd1, lolal, CG10914, kdn, sordd2, CG15602, Cyt-c-p, nemy, Socs36E, CG17681, Rpp25, CG17266, Itgbn, CG42238, CG6885, mRpS18B, Kua, Sar1, mTTF, CG31279,
CG2201, Abl, trio, CG9205, BTBD9, Atg8a, CG46305, CG46298, CG43201, CG43200, CG43178, CG43172, CG43171, csw, unc-5, PhKgamma, Mpcp2, CG43246, Orc2, Kots, PIG-Wa, mRpL13, CG10602, CG4293, Appl,
MCU, pico, Nup205, tej, prage, Adar, RpL30, cindr, Gmap, Lk6, CG2924, Vha55, Snx3, speck, Obp18a, Abd-B, CG42445, Ugt316A1, Sfxn2, lace, dikar, Sxl, CheB93b, Lac, Sap-r,
beta-Man, Rubicon, Ufd1, NaPi-III, toc, Polr2C, GatC, PolG2, CG9886, CG34447, Meltrin, Ziz, Obp28a, CG42788, mew, CG15742, CG8087, CG14852, inc, cutlet, CG31955, CG14795, Lim1, Unc-76, CG16903,
Tob, Dlg5, CG4970, sgll, CG2993, CG13766, cv-2, Hnf4, CG12054, ATPsynC, Galphaq, CG45086, CG11050, aqz, CG30010, RpS28a, Mgat2, Axn, ec, Mfe2, sesB, bnl, Mnr, Pp2A-29B, CSN8,
pnt, smg, CG5087, CG43844, cno, Prps, nej, CG1628, spirit, CG12065, CG32301, alph, CG31041, Men-b, CG6051, Ste12DOR, kek1, Fntb, Unc-115a, Hml, Lnk, alpha-Est10, CG42656, dachs, CheA29a,
CG13077, betaTub60D, alt, CG7655, Pits, CG8861, rut, RhoU, Naxe, CG5674, Fuca, CG11714, pes, chn, raskol, CG8173, CG13896, CG9902, RpL22, CG8306, CG1354, CG1142, htk, P5cr-2, CG5823,
CG14762, Sirup, Ogdh, CG7227, Dpit47, Adf1, CG17896, CG17778, Rtnl1, InR, RpS11, CG6465, Eip75B, CG42340, CG3918, THADA, Hers, CG14990, UQCR-Q, grn, MICU1, GC, CG13928, stx, ras,
dco, Svil, HisRS, CG6470, Bx, CG2059, CG1677, CG5273, CG18549, DPCoAC, CG5180, alphaTub84B, Tailor, CG43693, galectin, p23, Atox1, eIF4G2, CG33111, COX7AL2, RFeSP, Tgi, CG13912, Abp1, Nedd4,
drongo, CG3626, ftz-f1, CG34253, CG10433, trol, ush, CG33465, Set2, CG1998, CG6891, CCKLR-17D3, CG13949, mesh, CG1544, Indy, CG12986, cnc, Psc, wcy, CG4949, Imp, CG42354, shn, fbp,
CG31637, Reg-2, spn-D, CG34293, wgn, kek4, Tsp42Ee, Tsp42Ed, Top1, Plp, CG3548, ATPsynF, srp, CG3638, RpL23, CG13531, Su(z)2, Atpalpha, Pngl, snRNP-U1-C, gukh, CG4174, CG13380, Acsl, CG31798,
CG17544, ast, S, RpS15, CG4927, Rca1, caps, SP, CG1607, Hacd2, mys, fs(1)h, Pomp, mRpL1, CG9626, CG17746, NK7.1, Paip2, Hsp70Ba, CAP, Gnf1, IntS6, Rtel1, CrebB, CG6154,
Ald1, sty, SCaMC, CG2865, mtSSB, for, Top2, CG10026, RhoGAP18B, grh, NAT1, CG9988, CG10011, wg, PAN3, CG32486, wech, CG10357, Mob2, ph-p, CG42680, brk, mam, pdgy, vas,
solo, TfIIS, EDTP, betaCOP, GstS1, RpL23A, CG6621, shot, ap, Cog8, tara, fl(2)d, Wdr62, CG13339, shps, Or71a, robo2, CG43736, CG14434, AMPdeam, CG8468, CG46412, CG33267, Sfp26Ad, Pde11,
Gpdh1, L, dod, CG13707, RpL41, NaCP60E, Fkbp59, Sin3A, Ptpmeg2, Amph, Fib, CG3085, mnb, CG6788, trbd, dmt, CG13970, Tsp96F, SppL, Tet, rib, c11.1, Ste:CG33247, Ste:CG33243, Ste:CG33239,
Ste:CG33237, retm, frj, cnn, Golgin97, pkaap, crp, RpL3, CG6693, Fie, His4:CG33909, His4:CG33905, His4:CG33903, His4:CG33901, His4:CG33889, His4:CG33887, His4:CG33885, His4:CG33883, His4:CG31611, His3:CG33866, His3:CG33863, His3:CG33860, His3:CG33857, His3:CG33854, His3:CG33851,
His3:CG33848, His3:CG33845, His3:CG33842, His3:CG33839, His3:CG33836, His3:CG33833, His3:CG33815, His3:CG33812, His3:CG33809, His3:CG33806, His3:CG33803, His3:CG31613, His2A:CG33865, His2A:CG33862, His2A:CG33850, His2A:CG33847, His2A:CG33844, His2A:CG33841, His2A:CG33838, His2A:CG33835, His2A:CG33832, disco-r, Rab26, Pc, cbt,
chas, px, CG42353, Vha68-2, Ste:CG33236, mamo, zfh1, His2A:CG33808, CG13893, nclb, CG5953, CG30016, CG30015, btd, nod, Sesn, Gbs-70E, CG46429, Moe, His3:CG33830, His3:CG33827, His3:CG33824, His3:CG33821, His3:CG33818, His2A:CG33829,
His2A:CG33826, His2A:CG33823, His2A:CG33820, His2A:CG33817, His2A:CG33814, His2A:CG31618, Fas2, CG31021, CG2246, pxb, CG41099, Elp6, fray, Dic1, CG7694, norpA, mRpL33, brat, Exn, smash, ttk, CG6023, Vsx2, CG6006, LanB2,
Oatp30B, Ste:CG33238, CG34033, CG1648, CG13306, tou, anox, SLIRP1, Fmo-2, NetA, fs(1)N, bi, Klp98A, DAAM, su(Hw), c12.2, c12.1, arr, Polr2I, Tpi, CG10600, Secp43, ND-B8, Dph2, CG14860,
Rpp20, Mat1, COX6B, CG33932, CG18809, Pglym78, CG11882, sog, CG7692, Men, CG31816, mub, p38b, CG9008, CSN6, scyl, glec, shakB, DIP-iota, CG34345, Act42A, Hexo2, Urm1, Ten-m, pan,
jagn, SteXh:CG42398, Cipc, Ip6k, RpL17, wuho, Top3beta, Trf4-1, CG12112, l(1)G0320, RpS28b, lola, ctp, mthl14, E(bx), g, Rh5, spri, Mbs, Diap1, CG9932, CG6180, CG15484, CG4733, nxf4,
CG5646, Sox14, bam, RpS13, Tis11, Rop, Ras64B, disco, cu, Lasp, Dab, CG43954, vari, CG9328, eIF2Bepsilon, Ocrl, r-l, dmrt93B, Dis3, Rrp5, bdg, Snx27, CG32425, klu, mts,
Rack1, egl, Np, CG13560, dre4, ATP8A, nrv1, Esyt2, Cftr, Baldspot, modSP, Oatp74D, CG6333, mtd, Uba1, mRpL53, inv, Cnx99A, CG33155, AGO1, Lmpt, CG15482, Pdp1, Cbl, CG9380,
CG8675, Vps33B, Fur1, cpo, Snp, CG13501, His2B:CG33904, His2B:CG33898, His2B:CG33896, His2B:CG33894, His2B:CG33892, His2B:CG33890, His2B:CG33868, Pino, Gp150, Shmt, CG3726, stl, kmr, CycB, SREBP, Gyc76C, CG42637, MFS3, Egfr,
CG30289, CG11788, CG10444, nrv2, mbc, kuz, Syn2, Nup98-96, Frl, CG13484, B4, mRpS6, Cip4, CG9030, fwd, blow, yrt, bel, Hsp70Bbb, nsl1, Acyp2, CG2790, CG12851, ph-d, CG9171,
CG32196, LpR2, Eip78C, CG42336, Socs16D, sgl, jumu, CG9281, CG15601, CG11883, Cyp1, scrib, plum, RpL14, Nelf-E, Hsp70Bb, pod1, C3G, rho, opa, aop, Gale, CG4496, Den1, eas,
Mrp4, Mvd, mthl1, Su(var)2-HP2, Sec61beta, SNRPG, mthl3, Cyfip, Fkbp39, jvl, eff, RpL7, Ripalpha, bab2, CG3036, CG13917, LeuRS-m, Dhc64C, tsh, RIOK2, GlnRS, vkg, CkIalpha, Tfb5, CG31917,
Bcat, CG31457, scny, RpS10a, Itpr, Hsp70Bc, CG12236, kek5, CG10962, nuf, nan, Spec2, RpL13A, NFAT, Dph4, E(spl)mbeta-HLH, Nup93-1, Clic, Sur-8, RhoL, Pi3K92E, CG6106, Pi3K68D, Cln7, kermit,
eyg, apt, Lpin, CG13096, SK, Rcc1, Fsn, Dp, sp3, Dronc, CG6685, tna, Tim17b1, Pvr, Gbeta13F, vg, GstD1, CG8927, tko, PolrMT, ct, Sgs3, CG33272, CG14339, Mocs1,
CG6310, Caf1-180, simj, Nuak, dally, Tak1, aus, CG43711, Fas1, Ccdc114, Hsp70Ab, Hsp70Aa, RhoGEF3, CG8034, out, oc, Ppa, CG13430, BORCS7, sick, His2B:CG33876, His2B:CG33874, His2B:CG33872, His2A:CG33859, His2A:CG33856,
His2A:CG33853, bol, CG14903, Hex-A, CG7149, jb, Taf1, Ets21C, CG14414, Npc2b, spg, mld, Syx1A, Apc, TM4SF, rgn, RhoGAP19D, Mtpbeta, CG1812, MFS10, CG32638, CG15717, nanos, TfIIEalpha, Lrch,
CLIP-190, CG11779, nolo, Eip63E, CG7987, CG44094, CG2082, CG12617, KP78b, KP78a, eIF2A, tud, mfas, emc, CG5455, goe, PRAS40, CG15211, CG13631, deltaCOP, mirr, CG10232, Mmp1, Hr3, G9a,
TP53INP, CG46321, CG3038, Col4a1, CG12643, Myo31DF, CG6094, GstE12, eIF4A, LanA, Tsp42Ea, Mettl3, KrT95D, Df31, CG30159, Cam, CG11815, acs, Arp2, CG12290, hang, SsRbeta, Pgm1, AnxB11, RpL11,
CG3847, agt, CG7991, mthl5, CG3358, dlp, RecQ5, dnc, Jasper, CG15528, mus301, lectin-22C, kay, Su(dx), Setx, pyr, SmD3, Oda, CG33791, CG18170, CG12104, E(spl)m3-HLH, CG5767, CG34005, HmgZ,
Zip99C, CtsB, CG34133, amrt, bun, Ptx1, fru, Rbfox1, CG7707, Afg3l2, CG9896, CG14411, CG14408, sba, atl, Wsck, CG31141, RpL37-1, mRpS30, Spn28Db, Paf-AHalpha, stg, Pepck1, CG45544, CG45087
